Angioedemas, Hereditary
Homo sapiens, Comparative Toxicogenomics Database

Identifier: MESH:D054179

Marker or mechanism genes (3):
- F12 (coagulation factor XII): PMID 19477491
- KNG1 (kininogen 1): PMID 9734886
- SERPING1 (serpin family G member 1): PMID 19477491, 23406939, 23634741, 23844784, 23866957

Therapeutic target genes (1):
- SERPING1 (serpin family G member 1): PMID 19477491, 23406939, 23634741, 23844784, 23866957
